GO term: ferroxidase activity
Species: Candida parapsilosis CDC317
Database: Gene Ontology annotations
Description: Catalysis of the reaction: 4 Fe2+ + 4 H+ + O2 = 4 Fe3+ + 2 H2O.
Identifier: GO:0004322
Parent terms: is a oxidoreductase activity, acting on metal ions, oxygen as acceptor
Aspect: molecular function
Evidence codes: IEA electronic annotation

Genes annotated directly (1):
- FET3: enables, IEA
